Organism: Homo sapiens
Source: miEAA, miRWalk GO mature

microRNAs (7):
hsa-miR-10a-5p, hsa-miR-133a-3p, hsa-miR-133b, hsa-miR-26b-5p, hsa-miR-296-3p, hsa-miR-335-5p, hsa-miR-7-5p

microRNA set: GO0000155 two component sensor activity
